Transcription factor: ZNF260 (zinc finger protein 260)
Species: Homo sapiens
Database: ChEA3 tissue library, hematopoietic
Content: genes co-expressed with the factor in samples of this tissue

Co-expressed genes (300):
TAAR5, ANKRD6, RBMX2P1, TBCAP2, CCDC163, ETNK1, PLPP7, C17orf75, RPS6P12, RP11-147L13.7, ZNF613, OR4C13, RPS15AP16, FNTAP2, H4C15, YRDCP1, ATP1B4, NSMAF, TEX21P, PCDHB11, OR4C9P, DCUN1D4, TEX29, LIPT2, ZNF736P1Y,
RNFT2, RP11-10F11.2, TOP2B, RP11-575C1.1, MOGAT3, RP11-322L17.1, PROSER1, TBCCD1, SMIM11B, CHRNA7, GGT6, CDC73, ARHGEF4, CCDC27, SLC30A5, ADAM29, CTD-2285G11.1, ZFP14, CYP17A1, MAS1, ZNF727, PSMD10P2, YRDCP2, GPR137C, RP11-15G8.1,
YWHAQP5, ZNF969P, POPDC1, ACTG1P22, NRXN3, DLGAP1, SNHG33, RPLP0P2, AC127070.1, ZDHHC21, IL17RD, TCF23, RPS3AP26, TMEM78, CDC27P3, ANKRD10, SETP16, ZDHHC8BP, RPL7P9, EEF1A1P19, ZNF716, WDR36, ZNF699, FAM180B, TNNI1,
RP11-480I12.9, STMND1, SLC28A2, CELA2A, PDE4C, HAP1, PPP3CA, TERF1P4, FRG2, CCDC62, CDON, EEF1A1P13, TMEM130, NTPCR, AKR1D1, MTATP6P27, HNRNPA1L3, EEF1A1P11, ANKRD62, DENND2A, SULT2A1, SAMD5, RFTN2, MATN1, SLC30A8,
TBXA2R, TLK2, PRKN, LRRC74BNL, EEF1A1P6, SLC29A4, ALDH8A1, XKR4, HOGA1, TBL1XR1, IQANK1, CFTR, SVBP, ARHGAP32, SLC1A6, KLB, KLHL26, AC074019.2, TYRO3, AC006386.1, AC012005.1, RP1-296G17.3, PPIL3, ZNF7, RPL21P122,
XYLB, ANKRD40, AC010468.1, PRSS27, LRRC36, SLC52A1, FAHD1, SETP2, ZNF80, AC055733.1, ZNF92P1Y, ZNF382, MOBP, CCDC38, TBC1D32, ITGA1, DDX25, MDM4, NPFFR1, SLC39A10, RPS3AP6, AP000357.4, SEC24B, ZNF843, LRRC8E,
WDR93, ZNF736, CA6, TSLIG3C, WNK4, SV2C, PCDHB13, DRAXIN, TNNT2, ODAPH, KLC3, PTEN, ZNF678, PIGR, TRPV3, SRSF10P1, RPS3AP5, GLB1L3, ACTR3C, RP11-680E19.1, RP11-809N15.3, RPL7P23, METTL16, RP11-417B4.3, SCIN,
PDCD5P2, AGBL4, PRELID3A, AL353898.1, FER1L4, ZNF675, HNRNPCP3, ALDH1L1, SLC1A2, HMGB1P39, RP11-234A1.1, RPL15P3, SVOP, HIGD1AP1, RP11-453D16.2, FAM151B, ACOXL, CCDC40, CX3CL1, TAS2R31, RP11-224P11.1, AAMDC, CHST6, RP11-617J18.1, EXOSC8,
PSG5, OTUD7B, TLL2, RP11-69L16.5, ZNF850, USHBP1, GOLIM4, FOXO1, SYNPO2L, SSTR2, FRMPD3, TFAP4, SLC60A2, BPIFB1, SYDE2, RP11-113D6.10, PLA2G4C, CPT1C, ZNF552, DNAL1, RP11-492D6.3, ARL14EP, RP11-1109M24.14, GTF2IRD1, FLJ42102,
CTC-451P13.1, CA14, HERC2P8, GAN, RPL7P1, RP11-104G3.2, TTLL9, IQCF3, KIR3DX1, MYT1L, ONECUT3, CTD-2192J16.15, RPL23AP65, RIMKLB, GLRA1, GPR83, CTRC, KCNJ5, SLC19A4P, CMB9-22P13.1, LHFPL5, AC079250.1, ELF5, RPL7AP69, CAGE1,
NECTIN4, PLCD3, OR5BS1, GULP1, REST, ZNF2, INO80D, AC016712.1, SLC7A14, STRA6, CIBAR1P2, SORBS2, ARFGEF3, SCN3B, COLEC11, RP11-382D8.5, LRRC37A5P, AMD1P4, CTD-2026D20.3, GIN1, RP11-355O1.7, LUZP2, PRXL2B, AC073065.3, DNMT3A,
MPPED2, TBC1D23, ARF6, LEP, SLC16A10, FER1L5, AKAP12, TAC4, SMAD9, HERC2P5, UBAP1L, HFE, PAK3, SARDH, NPTXR, HNRNPCP2, FUT2, ZNF738, TM4SF20, FGD5P1, PDLIM3, OR51E2, SLC44A3-AS1, CEP126, NIPAL1
